Vitamin K Metabolic Process (GO:0042373)
Homo sapiens, Enrichr library GO Biological Process 2026

Set type: genes annotated to a Gene Ontology biological process
Resource: http://www.geneontology.org/

Genes (9):
AIFM2, CBR1, CYP4F11, CYP4F2, GGCX, NQO1, UBIAD1, VKORC1, VKORC1L1
